abnormal thymus capsule morphology
Mus musculus, Mouse Genome Informatics, Mammalian Phenotype annotations of single-gene genotypes

any structural anomaly of the fibrous connective tissue surrounding the thymus

Identifier: MP:0002368
Parent terms: is a abnormal thymus morphology

Genes whose perturbation gives this phenotype (1):
- Nsun2 (NOL1/NOP2/Sun domain family member 2): Nsun2<tm1a(EUCOMM)Wtsi>/Nsun2<tm1a(EUCOMM)Wtsi>
